# response to histamine

Organism: Homo sapiens
Source: Harmonizome dataset GO Biological Process Annotations 2023
Set type: biological process
Association: gene-biological process associations from curated gene annotations
Measurement: association by literature curation

Any process that results in a change in state or activity of a cell or an organism (in terms of movement, secretion, enzyme production, gene expression, etc.) as a result of a histamine stimulus. Histamine, the biogenic amine 2-(1H-imidazol-4-yl)ethanamine, is involved in local immune responses as well as regulating physiological function in the gut and acting as a neurotransmitter. (Gene Ontology, GO_0034776)

Genes (10):
DRD3, DRD4, GABRG2, GABRB2, AOC1, GABRB3, DIAPH1, DHX8, DRD2, GABRB1

Link: http://amigo.geneontology.org/amigo/term/GO_0034776
